Disease: mitochondrial complex III deficiency nuclear type 8
Species: Xenopus tropicalis
Database: Alliance of Genome Resources disease annotations
Description: A mitochondrial complex III deficiency characterized by childhood onset of progressive neurodegeneration that has material basis in homozygous mutation in the LYRM7 gene on chromosome 5q23.
Identifier: DOID:0080117
Synonyms: MC3DN8
Parent terms: is a mitochondrial complex III deficiency
Evidence codes: IEA electronic annotation

Associated genes (1):
- lyrm7 (LYR motif containing 7): implicated via orthology, IEA based on LYRM7 (Hsa), MZM1 (Sce)
